Organism: Homo sapiens
Source: Harmonizome dataset GWASdb SNP-Disease Associations
Set type: disease
Association: gene-disease associations by manual GWAS curation
Measurement: genetic association by data aggregation from genome-wide association and other genetic association studies

Genes (153):
FCER1A, IL13, STAT6, ACKR1, RAD50, IL4R, LINC00299, HLA-A, LRP1, HLA-DPA1, ZBTB39, WWP2, LPP, UBE2R2, COL26A1, SUCLG2, CARINH, SIK2, UBAP2, HLA-H, POLR1HASP, HLA-DPB1, SLC19A4P, HLA-J, HDAC4,
CASR, NRCAM, HSF2BP, HLA-DQB1, MSI2, TBC1D1, MICA, TBC1D31, PCDH15, CARD14, MAK, IL40, TRIM26, LRP1B, LAMC3, PPP2R2B, PPP2R1B, CDH11, FMN2, GABRR2, CSTA, SHROOM3, CNTN4, MYH13, MAP2,
EDAR, FAM162A, FAXC, HCG9, TMPRSS7, CDK6, TIMMDC1, CNTNAP2, CD80, C15orf40, GSK3B, LVRN, KCNIP1, OR10J1, RELN, ASTL, AAA1, RORA, ETV5, PARP9, CFTR, KIF26B, ADGRB1, PTPRG, P2RX7,
ARHGAP31, TRIM31, SRL, SETBP1, CADM3, DOCK2, FGGY, GRM5, SORCS2, OSBPL10, ZNF622, KPNA1, UBE2Q1, ABCG1, MTARC1, TK1, RYR3, LRP6, PDE4D, MYO18B, FOXN3, CSMD1, DACH2, RAB11FIP4, ZNF185,
PHACTR2, CAMKMT, DNMBP, ARHGAP30, GLIS3, RHBG, CD46, FAM167A, CCDC50, COPS9, GUCD1, CNTN6, C1orf87, RELL1, NCAM1, ARHGAP21, PDE1A, DCUN1D1, CDC50CP, GREM2, CHD6, LOC646736, GXYLT1, ELL, NUB1,
TACR1, RSU1, SULF2, TPRG1, MAGI2, TECR, DYSF, SORBS2, NKAIN2, APCDD1L, FBLN1, CHODL, TULP4, MRPL53, CLHC1, MOGS, B3GLCT, PCLO, RRP1B, NALCN, MYO5C, KCTD14, LPCAT1, CDH23, RAD51B,
IYD, MUC22, BTBD8

Gene set: selective ige deficiency disease
Link: http://jjwanglab.org/gwasdb/gwasdb2/gwasdb2/go_trait/DOID:6024
